G protein-coupled neurotensin receptor activity
Canis lupus familiaris, Gene Ontology annotations

Combining with the tridecapeptide neurotensin to initiate a G-protein mediated change in cell activity. A G-protein is a signal transduction molecule that alternates between an inactive GDP-bound and an active GTP-bound state.

Identifier: GO:0016492
Synonyms: G protein coupled neurotensin receptor activity; G-protein coupled neurotensin receptor activity; neurotensin receptor activity, G protein coupled; neurotensin receptor activity, G-protein coupled
Parent terms: is a neuropeptide receptor activity
Aspect: molecular function
Evidence codes: IBA biological aspect of ancestor; IEA electronic annotation

Genes annotated directly (2):
- NTSR1 (neurotensin receptor 1): enables, IEA; IBA
- NTSR2 (neurotensin receptor 2): enables, IEA; IBA
